abnormal organ of Corti supporting cell morphology
Mus musculus, Mouse Genome Informatics, Mammalian Phenotype annotations of single-gene genotypes

any structural anomaly in the highly differentiated epithelial cells with distinctive morphological features surrounding the hair cells in the organ of Corti; inner hair cells (IHCs) are normally surrounded by (inner and outer) phalangeal cells while OHCs are in contact with Deiters and pillar cells; Hensen cells are positioned further laterally in the organ of Corti

Identifier: MP:0004300
Synonyms: abnormal supporting cells of the organ of Corti
Parent terms: is a abnormal organ of Corti morphology
Child terms with annotated genes: abnormal pillar cell morphology (19); abnormal Deiters cell morphology (11); abnormal Hensen cell morphology (1); degeneration of organ of Corti supporting cells (12); abnormal organ of Corti supporting cell number (8); abnormal organ of Corti supporting cell differentiation (4)

Genes whose perturbation gives this phenotype (12):
- Celsr1 (cadherin, EGF LAG seven-pass G-type receptor 1): Celsr1<Scy>/Celsr1<+> PMID:12842012
- Fbxo2 (F-box protein 2): Fbxo2<tm1Hlp>/Fbxo2<tm1Hlp> PMID:17494702
- Gas2 (growth arrest specific 2): Gas2<tm1a(EUCOMM)Hmgu>/Gas2<tm1a(EUCOMM)Hmgu> PMID:33964205
- Hgf (hepatocyte growth factor): Hgf<tm1Tbf>/Hgf<tm1Tbf> PMID:32152201
- Lama2 (laminin, alpha 2): Lama2<dy>/Lama2<dy> PMID:12126936
- Osbpl2 (oxysterol binding protein-like 2): Osbpl2<em1Cya>/Osbpl2<em1Cya> PMID:35041619
- Pcdh15 (protocadherin 15): Pcdh15<av-J>/Pcdh15<av-J> PMID:11124469; Pcdh15<av-2J>/Pcdh15<av-2J> PMID:11124469
- Slc12a2 (solute carrier family 12, member 2): Slc12a2<sy-ns>/Slc12a2<sy-ns> PMID:10401008; Slc12a2<tm2Bhk>/Slc12a2<tm2Bhk> PMID:11377879
- Spry2 (sprouty RTK signaling antagonist 2): Spry2<tm1.1Mrt>/Spry2<tm1.1Mrt> PMID:15809037
- Tbx1 (T-box 1): Tbx1<nmf219>/Tbx1<nmf219> PMID:31550482
- Tmc1 (transmembrane channel-like gene family 1): Tmc1<baringo>/Tmc1<baringo> PMID:22330676
- Tmem43 (transmembrane protein 43): Tmem43<em1Cby>/Tmem43<+> PMID:34050020

Further genes annotated to more specific terms (31):
- Adgrv1 (adhesion G protein-coupled receptor V1)
- Atp2b2 (ATPase, Ca++ transporting, plasma membrane 2)
- Atp8b1 (ATPase, class I, type 8B, member 1)
- Cdkn1b (cyclin dependent kinase inhibitor 1B)
- Clrn1 (clarin 1)
- Cys1 (cystin 1)
- Ednrb (endothelin receptor type B)
- Ercc6 (excision repair cross-complementing rodent repair deficiency, complementation group 6)
- Espn (espin)
- Fgf20 (fibroblast growth factor 20)
- Fgfr1 (fibroblast growth factor receptor 1)
- Fgfr3 (fibroblast growth factor receptor 3)
- Gata3 (GATA binding protein 3)
- Gfi1 (growth factor independent 1 transcription repressor)
- Jag2 (jagged 2)
- Kcnma1 (potassium large conductance calcium-activated channel, subfamily M, alpha member 1)
- Kcnq1 (potassium voltage-gated channel, subfamily Q, member 1)
- Nr2f1 (nuclear receptor subfamily 2, group F, member 1)
- Ocm (oncomodulin)
- Pax8 (paired box 8)
- Pou1f1 (POU domain, class 1, transcription factor 1)
- Pou4f3 (POU domain, class 4, transcription factor 3)
- Psap (prosaposin)
- Slc26a5 (solute carrier family 26, member 5)
- Slc4a7 (solute carrier family 4, sodium bicarbonate cotransporter, member 7)
- Sod1 (superoxide dismutase 1, soluble)
- Srrm4 (serine/arginine repetitive matrix 4)
- Thrb (thyroid hormone receptor beta)
- Tmtc4 (transmembrane and tetratricopeptide repeat containing 4)
- Tub (TUB bipartite transcription factor)
- Usp53 (ubiquitin specific peptidase 53)
